Organism: Mus musculus
Source: miEAA, miRWalk GO mature

microRNAs (4):
- mmu-miR-7b-5p
- mmu-miR-17-5p
- mmu-miR-301b-3p
- mmu-miR-425-5p

microRNA set: GO0030041 actin filament polymerization
